Organism: Macaca mulatta
Source: Gene Ontology annotations
Aspect: molecular function
Evidence codes: IBA biological aspect of ancestor; IEA electronic annotation

Genes annotated directly (1):
- GNE (glucosamine (UDP-N-acetyl)-2-epimerase/N-acetylmannosamine kinase): enables, IEA; IBA

GO term: UDP-N-acetylglucosamine 2-epimerase activity
Catalysis of the reaction: UDP-N-acetyl-D-glucosamine = UDP-N-acetyl-D-mannosamine.
Identifier: GO:0008761
Parent terms: is a racemase and epimerase activity, acting on carbohydrates and derivatives
